Organism: Homo sapiens
Source: Harmonizome dataset HMDB Metabolites of Enzymes
Set type: metabolite
Association: protein-metabolite associations by manual literature curation
Measurement: association by literature curation

Genes (34):
- APOA1 (apolipoprotein A1)
- APOA4 (apolipoprotein A4)
- APOA5 (apolipoprotein A5)
- APOB (apolipoprotein B)
- APOC3 (apolipoprotein C3)
- APOE (apolipoprotein E)
- CD36 (CD36 molecule (CD36 blood group))
- CEL (carboxyl ester lipase)
- CES1 (carboxylesterase 1)
- CETP (cholesteryl ester transfer protein)
- CPT1A (carnitine palmitoyltransferase 1A)
- CPT1B (carnitine palmitoyltransferase 1B)
- CPT2 (carnitine palmitoyltransferase 2)
- DGAT1 (diacylglycerol O-acyltransferase 1)
- DGAT2 (diacylglycerol O-acyltransferase 2)
- LIPA (lipase A, lysosomal acid type)
- LIPC (lipase C, hepatic type)
- LIPE (lipase E, hormone sensitive type)
- LIPF (lipase F, gastric type)
- LIPG (lipase G, endothelial type)
- LPL (lipoprotein lipase)
- MGLL (monoglyceride lipase)
- MOGAT1 (monoacylglycerol O-acyltransferase 1)
- MOGAT2 (monoacylglycerol O-acyltransferase 2)
- MOGAT3 (monoacylglycerol O-acyltransferase 3)
- MTTP (microsomal triglyceride transfer protein)
- P4HB (prolyl 4-hydroxylase subunit beta)
- PLB1 (phospholipase B1)
- PNLIP (pancreatic lipase)
- PNLIPRP1 (pancreatic lipase related protein 1)
- PNLIPRP2 (pancreatic lipase related protein 2 (gene/pseudogene))
- PNPLA3 (patatin like domain 3, 1-acylglycerol-3-phosphate O-acyltransferase)
- PNPLA4 (patatin like domain 4, phospholipase and triacylglycerol lipase)
- SLC27A1 (solute carrier family 27 member 1)

Gene set: TG(15:0/18:3(9Z,12Z,15Z)/15:0)
Link: http://www.hmdb.ca/metabolites/HMDB43627
